# Acute flaccid paralysis

Organism: Homo sapiens
Source: Enrichr library DisGeNET
Set type: genes associated with a disease
Resource: https://www.disgenet.org

Genes (10):
CHN1, HSPB2, HSPB3, CSF2, PLA2G6, MPV17, LAMC2, DES, NR4A3, HSPB1
